Organism: Homo sapiens
Source: Enrichr library Orphanet Augmented 2021
Set type: genes associated with a disease
Resource: http://www.orphadata.org/

Genes (102):
- AC093162
- ANKLE2 (ankyrin repeat and LEM domain containing 2)
- ANKRD13A (ankyrin repeat domain 13A)
- ARAP1 (ArfGAP with RhoGAP domain, ankyrin repeat and PH domain 1)
- AREL1 (apoptosis resistant E3 ubiquitin protein ligase 1)
- ARHGEF1 (Rho guanine nucleotide exchange factor 1)
- ASAP1 (ArfGAP with SH3 domain, ankyrin repeat and PH domain 1)
- ATG16L2 (autophagy related 16 like 2)
- ATXN1L (ataxin 1 like)
- ATXN7 (ataxin 7)
- BICD2 (BICD cargo adaptor 2)
- CC2D1B (coiled-coil and C2 domain containing 1B)
- CICP14 (capicua transcriptional repressor pseudogene 14)
- CICP27 (capicua transcriptional repressor pseudogene 27)
- DENND3 (DENN domain containing 3)
- DNM2 (dynamin 2)
- EHBP1L1 (EH domain binding protein 1 like 1)
- EPG5 (ectopic P-granules 5 autophagy tethering factor)
- FAM120A (family with sequence similarity 120 member A)
- FCHSD1 (FCH and double SH3 domains 1)
- FHOD1 (formin homology 2 domain containing 1)
- FKBP15 (FKBP prolyl isomerase family member 15)
- FLII (FLII actin remodeling protein)
- FLNA (filamin A)
- GALNT10 (polypeptide N-acetylgalactosaminyltransferase 10)
- GIT2 (GIT ArfGAP 2)
- GTPBP2 (GTP binding protein 2)
- IGF2R (insulin like growth factor 2 receptor)
- IL17RA (interleukin 17 receptor A)
- INO80 (INO80 complex ATPase subunit)
- INPPL1 (inositol polyphosphate phosphatase like 1)
- IQGAP1 (IQ motif containing GTPase activating protein 1)
- KDM2A (lysine demethylase 2A)
- KHNYN (KH and NYN domain containing)
- LASP1 (LIM and SH3 protein 1)
- LRP10 (LDL receptor related protein 10)
- LRRFIP1 (LRR binding FLII interacting protein 1)
- LTB4R2 (leukotriene B4 receptor 2)
- MAP3K11 (mitogen-activated protein kinase kinase kinase 11)
- MAP3K3 (mitogen-activated protein kinase kinase kinase 3)
- MAU2 (MAU2 sister chromatid cohesion factor)
- MAVS (mitochondrial antiviral signaling protein)
- MIDEAS (mitotic deacetylase associated SANT domain protein)
- MRTFA (myocardin related transcription factor A)
- MTMR3 (myotubularin related protein 3)
- MYH9 (myosin heavy chain 9)
- MYO9B (myosin IXB)
- NBEAL2 (neurobeachin like 2)
- NBPF10 (NBPF member 10)
- NIN (ninein)
- NPLOC4 (NPL4 homolog, ubiquitin recognition factor)
- PACS1 (phosphofurin acidic cluster sorting protein 1)
- PCYT1A (phosphate cytidylyltransferase 1A, choline)
- PIEZO1 (piezo type mechanosensitive ion channel component 1 (Er blood group))
- PLEC (plectin)
- PLEKHM1 (pleckstrin homology and RUN domain containing M1)
- PLEKHM1P1 (pleckstrin homology and RUN domain containing M1 pseudogene 1)
- PPM1F (protein phosphatase, Mg2+/Mn2+ dependent 1F)
- PPP4R1L (protein phosphatase 4 regulatory subunit 1 like (pseudogene))
- RAPGEF1 (Rap guanine nucleotide exchange factor 1)
- RCOR1 (REST corepressor 1)
- RIC1 (RIC1 partner of RAB6A GEF complex)
- RNF213 (ring finger protein 213)
- ROCK1 (Rho associated coiled-coil containing protein kinase 1)
- SBNO2 (strawberry notch homolog 2)
- SEC14L1 (SEC14 like lipid binding 1)
- SH2B3 (SH2B adaptor protein 3)
- SH3BP2 (SH3 domain binding protein 2)
- SH3GL1P1 (SH3 domain containing GRB2 like 1, endophilin A2 pseudogene 1)
- SLC12A9 (solute carrier family 12 member 9)
- SLC22A20P (solute carrier family 22 member 20, pseudogene)
- SLC6A6 (solute carrier family 6 member 6)
- SLX4 (SLX4 structure-specific endonuclease subunit)
- SMCR8 (SMCR8-C9orf72 complex subunit)
- SSH1 (slingshot protein phosphatase 1)
- SSH2 (slingshot protein phosphatase 2)
- STK10 (serine/threonine kinase 10)
- SUPT6H (SPT6 homolog, histone chaperone and transcription elongation factor)
- TBC1D3B (TBC1 domain family member 3B)
- TECPR2 (tectonin beta-propeller repeat containing 2)
- TEP1 (telomerase associated protein 1)
- TLN1 (talin 1)
- TRAPPC10 (trafficking protein particle complex subunit 10)
- TRIM25 (tripartite motif containing 25)
- TRIM56 (tripartite motif containing 56)
- TRIP12 (thyroid hormone receptor interactor 12)
- TSSK4 (testis specific serine kinase 4)
- UBN1 (ubinuclein 1)
- USP32 (ubiquitin specific peptidase 32)
- USP6 (ubiquitin specific peptidase 6)
- UVSSA (UV stimulated scaffold protein A)
- VASP (vasodilator stimulated phosphoprotein)
- WDR1 (WD repeat domain 1)
- WDR26 (WD repeat domain 26)
- XPO6 (exportin 6)
- ZDHHC7 (zDHHC palmitoyltransferase 7)
- ZFYVE26 (zinc finger FYVE-type containing 26)
- ZNF592 (zinc finger protein 592)
- ZNF646 (zinc finger protein 646)
- ZNF746 (zinc finger protein 746)
- ZNFX1 (zinc finger NFX1-type containing 1)
- ZZEF1 (zinc finger ZZ-type and EF-hand domain containing 1)

Gene set: Nodular fasciitis ORPHA:477742
